AQP2 (Homo sapiens): relations recorded in MSigDB transcription factor motif sets

AQP2 has its expression controlled by FOXO3; FOXO4; GATA1; GATA3; LMO2; REPIN1; SRF; TFAP4.